microRNA set: Serp1
Species: Mus musculus
Database: miEAA, NPInter mature

microRNAs (3):
mmu-miR-467b-3p mmu-miR-470-3p mmu-miR-669m-3p
